microRNA: hsa-miR-4707-3p
Species: Homo sapiens
Database: DIANA-TarBase v9

Targets supported by qCLASH (2):
- RPL36A (ribosomal protein L36a)
- YME1L1 (YME1 like 1 ATPase)
